GO term: valine-tRNA ligase activity
Species: Homo sapiens
Database: Gene Ontology annotations
Description: Catalysis of the reaction: L-valine + ATP + tRNA(Val) = L-valyl-tRNA(Val) + AMP + diphosphate + 2 H+.
Identifier: GO:0004832
Synonyms: valyl-tRNA synthetase activity
Parent terms: is a aminoacyl-tRNA ligase activity
Aspect: molecular function
Evidence codes: IBA biological aspect of ancestor; IDA direct assay; IEA electronic annotation; IMP mutant phenotype; TAS traceable author statement

Genes annotated directly (2):
- VARS1 (valyl-tRNA synthetase 1): enables, IDA PMID:8428657; TAS; IEA; IBA
- VARS2 (valyl-tRNA synthetase 2, mitochondrial): enables, IMP PMID:24827421; IEA; IBA
